Gene list: eme1
Organism: Homo sapiens
Source: Harmonizome dataset GeneRIF Biological Term Annotations
Set type: biological term
Association: gene-biological term associations from literature-supported statements describing functions of genes
Measurement: association by literature curation
essential meiotic structure-specific endonuclease 1. This gene encodes a protein that complexes with methyl methanesulfonate-sensitive UV-sensitive 81 protein to form an endonuclease complex. The encoded protein interacts with specifc DNA structures including nicked Holliday junctions, 3'-flap structures and aberrant replication fork structures. This protein may be involved in repairing DNA damage and in maintaining genomic stability. Alternative splicing results in multiple transcript variants.[provided by RefSeq, Oct 2009] (NCBI Entrez Gene Database, 146956)

Genes (2):
EME1 MUS81
